# PD230687

Organism: Homo sapiens
Source: Probes & Drugs

Targets (7):
- FBXO3 (F-box protein 3): biochemical pActivity 4.9
- DNAB: biochemical pActivity 4.71
- FFP: biochemical pActivity 4.85
- BLM (BLM RecQ like helicase): biochemical pActivity 4.55
- ALDH1A1 (aldehyde dehydrogenase 1 family member A1): biochemical pActivity 5.05
- ALDOA (aldolase, fructose-bisphosphate A): biochemical pActivity 4.1
- RAD51 (RAD51 recombinase): biochemical pActivity 4.84
